Organism: Mus musculus
Source: Mouse Genome Informatics, Mammalian Phenotype annotations of single-gene genotypes

Genes whose perturbation gives this phenotype (78):
- Gatad2b (GATA zinc finger domain containing 2B): Gatad2b<tm1a(EUCOMM)Hmgu>/Gatad2b<+> PMID:38238293
- Ftsj1 (FtsJ RNA 2'-O-methyltransferase 1): Ftsj1<tm1Tomik>/Y PMID:33771871
- Fgf13 (fibroblast growth factor 13): Fgf13<em1Xuzh>/Y PMID:34184986
- Fzd3 (frizzled class receptor 3): Fzd3<tm1(FZD3)Lex>/Fzd3<tm1(FZD3)Lex> PMID:21746835
- Cnr1 (cannabinoid receptor 1): Cnr1<tm2Ltz>/Cnr1<tm2Ltz> PMID:23785142
- Gpr88 (G-protein coupled receptor 88): Gpr88<tm1.1(cre/GFP)Rpa>/Gpr88<tm1.1(cre/GFP)Rpa> PMID:23064379
- Camk4 (calcium/calmodulin-dependent protein kinase IV): Camk4<tm1Tsmi>/Camk4<tm1Tsmi> PMID:20209163
- Kansl1 (KAT8 regulatory NSL complex subunit 1): Kansl1<tm1b(EUCOMM)Hmgu>/Kansl1<+> PMID:28704368
- Gria1 (glutamate receptor, ionotropic, AMPA1 (alpha 1)): Gria1<em1(IMPC)H>/Gria1<em1(IMPC)H>
- Tmem35a (transmembrane protein 35A): Tmem35a<tm1.1(KOMP)Vlcg>/Y PMID:27170659
- Tcf4 (transcription factor 4): Tcf4<tm1Zhu>/Tcf4<+> PMID:27568567
- Slc25a18 (solute carrier family 25 (mitochondrial carrier), member 18): Slc25a18<tm1b(KOMP)Wtsi>/Slc25a18<tm1b(KOMP)Wtsi>
- Esr2 (estrogen receptor 2 (beta)): Esr2<tm1Unc>/Esr2<tm1Unc> PMID:16054246
- Mecp2 (methyl CpG binding protein 2): Mecp2<tm1.1Joez>/Y PMID:22119903; Mecp2<em1Jlzn>/Y PMID:32469049; Mecp2<tm1Nlnd>/Y PMID:30402709
- Chrm3 (cholinergic receptor, muscarinic 3, cardiac): Chrm3<tm1Jwe>/Chrm3<tm1Jwe> PMID:20439723; Chrm3<tm1Abt>/Chrm3<tm1Abt> PMID:20439723
- Pde4b (phosphodiesterase 4B, cAMP specific): Pde4b<enu1H>/Pde4b<enu1H> PMID:26272049
- Fxyd6 (FXYD domain-containing ion transport regulator 6): Fxyd6<Gt(OST236306)Lex>/Fxyd6<Gt(OST236306)Lex>
- Gnpat (glyceronephosphate O-acyltransferase): Gnpat<tm1Just>/Gnpat<tm1Just> PMID:31412538
- Lgals3 (lectin, galactose binding, soluble 3): Lgals3<tm1Poi>/Lgals3<tm1Poi> PMID:23118208
- G2e3 (G2/M-phase specific E3 ubiquitin ligase): G2e3<em1(IMPC)Tcp>/G2e3<em1(IMPC)Tcp>
- Kcnt1 (potassium channel, subfamily T, member 1): Kcnt1<em8Frk>/Kcnt1<em8Frk> PMID:33113364
- Kif21b (kinesin family member 21B): Kif21b<tm2a(KOMP)Wtsi>/Kif21b<tm2a(KOMP)Wtsi> PMID:27117409
- Slc6a1 (solute carrier family 6 (neurotransmitter transporter, GABA), member 1): Slc6a1<tm1Mlit>/Slc6a1<tm1Mlit> PMID:23922840
- Ksr1 (kinase suppressor of ras 1): Ksr1<tm1Shaw>/Ksr1<tm1Shaw> PMID:16731514
- Washc4 (WASH complex subunit 4): Washc4<em1Ssod>/Washc4<em1Ssod> PMID:33749590
- Ctsa (cathepsin A): Ctsa<tm2b(EUCOMM)Hmgu>/Ctsa<tm2b(EUCOMM)Hmgu>
- Sowaha (sosondowah ankyrin repeat domain family member A): Sowaha<em1(IMPC)Mbp>/Sowaha<em1(IMPC)Mbp>
- Npr2 (natriuretic peptide receptor 2): Npr2<em1(IMPC)H>/Npr2<em1(IMPC)H>
- Psd3 (pleckstrin and Sec7 domain containing 3): Psd3<em1(IMPC)H>/Psd3<em1(IMPC)H>
- Syngap1 (synaptic Ras GTPase activating protein 1 homolog (rat)): Syngap1<tm1Rlh>/Syngap1<+> PMID:19145222
- Eps8l2 (EPS8-like 2): Eps8l2<tm1b(EUCOMM)Wtsi>/Eps8l2<tm1b(EUCOMM)Wtsi>
- Ncf1 (neutrophil cytosolic factor 1): Ncf1<tm1Shl>/Ncf1<tm1Shl> PMID:16847341
- Arx (aristaless related homeobox): Arx<tm1.1Jno>/Y PMID:19587282
- Ptma (prothymosin alpha): Ptma<tm1.1Got>/Ptma<+> PMID:28122138
- Trpv1 (transient receptor potential cation channel, subfamily V, member 1): Trpv1<tm1Jul>/Trpv1<tm1Jul> PMID:17251423
- Mapt (microtubule-associated protein tau): Mapt<tm1(EGFP)Klt>/Mapt<tm1(EGFP)Klt> PMID:24913895
- Src (src proto-oncogene, non-receptor tyrosine kinase): Src<inl>/Src<inl> PMID:26464974
- Eif4h (eukaryotic translation initiation factor 4H): Eif4h<Gt(Ex279)Byg>/Eif4h<Gt(Ex279)Byg> PMID:22234171
- Comt (catechol-O-methyltransferase): Comt<tm1(COMT)Xzho>/Comt<tm1(COMT)Xzho> PMID:24509724
- Nlgn3 (neuroligin 3): Nlgn3<tm1Bros>/Nlgn3<tm1Bros> PMID:19243448
- Idnk (IDNK gluconokinase): Idnk<tm1Lex>/Idnk<tm1Lex>
- Ehmt1 (euchromatic histone methyltransferase 1): Ehmt1<tm1Yshk>/Ehmt1<+> PMID:23175442
- Matr3 (matrin 3): Matr3<em1Tcp>/Matr3<em1Tcp> PMID:33082323
- Nrg3 (neuregulin 3): Nrg3<tm1.1Plet>/Nrg3<tm1.1Plet> PMID:27606322
- Ptchd1 (patched domain containing 1): Ptchd1<tm2.2Gfng>/Y PMID:27007844
- Gmppa (GDP-mannose pyrophosphorylase A): Gmppa<em1(IMPC)Tcp>/Gmppa<em1(IMPC)Tcp>; Gmppa<tm1d(EUCOMM)Wtsi>/Gmppa<tm1d(EUCOMM)Wtsi> PMID:33755596
- Dbn1 (drebrin 1): Dbn1<tm1.1Shira>/Dbn1<tm1.1Shira> PMID:19837137
- Auts2 (autism susceptibility candidate 2): Auts2<tm1Mhos>/Auts2<+> PMID:26717414
- Omd (osteomodulin): Omd<tm1Lex>/Omd<tm1Lex>
- Arid1b (AT-rich interaction domain 1B): Arid1b<em1(IMPC)Tcp>/Arid1b<+>
- Arc (activity regulated cytoskeletal-associated protein): Arc<em1Pfw>/Arc<em1Pfw> PMID:31151856
- Rps23rg1 (ribosomal protein S23, retrogene 1): Rps23rg1<em1Ywuz>/Rps23rg1<em1Ywuz> PMID:30292394
- Tubg1 (tubulin, gamma 1): Tubg1<tm2.1Ics>/Tubg1<+> PMID:31086189
- Nexmif (neurite extension and migration factor): Nexmif<tm1(KOMP)Wtsi>/Y PMID:31704787
- Rab39b (RAB39B, member RAS oncogene family): Rab39b<tm1Pdad>/Y PMID:34761259
- Wwc1 (WW, C2 and coiled-coil domain containing 1): Wwc1<tm1.1Rlh>/Wwc1<tm1.1Rlh> PMID:21943600
- Zc3h12b (zinc finger CCCH-type containing 12B): Zc3h12b<em1(IMPC)Tcp>/Y
- Ankfn1 (ankyrin-repeat and fibronectin type III domain containing 1): Ankfn1<nmf9>/Ankfn1<nmf9> PMID:26131556
- Cdkl5 (cyclin dependent kinase like 5): Cdkl5<tm1.1Joez>/Y PMID:23236174
- Septin14 (septin 14): Septin14<em1.1Plk>/Septin14<em1.1Plk> PMID:35571367
- Sp4 (trans-acting transcription factor 4): Sp4<tm3(Sp4)Krc>/Sp4<tm3(Sp4)Krc> PMID:15558077
- Crtc1 (CREB regulated transcription coactivator 1): Crtc1<Gt(XK522)Byg>/Crtc1<Gt(XK522)Byg> PMID:22592058
- Cbarp (calcium channel, voltage-dependent, beta subunit associated regulatory protein): Cbarp<tm1.1Yamo>/Cbarp<tm1.1Yamo> PMID:26136667
- P2rx5 (purinergic receptor P2X, ligand-gated ion channel, 5): P2rx5<tm1Lex>/P2rx5<tm1Lex>
- Zic2 (zinc finger protein of the cerebellum 2): Zic2<tm1Jaru>/Zic2<+> PMID:22355535
- Slitrk2 (SLIT and NTRK-like family, member 2): Slitrk2<tm1.1Jaru>/Slitrk2<tm1.1Jaru> PMID:35789858
- Nrn1 (neuritin 1): Nrn1<tm1.2Ndiv>/Nrn1<tm1.2Ndiv> PMID:22190461
- Git1 (GIT ArfGAP 1): Git1<tm1.2Rtp>/Git1<tm1.2Rtp> PMID:19383529
- Kdm5c (lysine demethylase 5C): Kdm5c<tm1.2Yshi>/Y PMID:26804915
- Myt1l (myelin transcription factor 1-like): Myt1l<em1Jdd>/Myt1l<+> PMID:34614421
- Fmr1 (fragile X messenger ribonucleoprotein 1): Fmr1<tm1Cgr>/Y PMID:16093389
- Fuca1 (fucosidase, alpha-L- 1, tissue): Fuca1<tm1Tlub>/Fuca1<tm1Tlub> PMID:27491075
- Babam1 (BRISC and BRCA1 A complex member 1): Babam1<em1(IMPC)Ccpcz>/Babam1<em1(IMPC)Ccpcz>
- Frrs1l (ferric-chelate reductase 1 like): Frrs1l<tm1b(EUCOMM)Hmgu>/Frrs1l<tm1b(EUCOMM)Hmgu> PMID:30692144
- Pomk (protein-O-mannose kinase): Pomk<Gt(OST243203)Lex>/Pomk<Gt(OST243203)Lex> PMID:21746835
- Upf3b (UPF3 regulator of nonsense transcripts homolog B (yeast)): Upf3b<Gt(IST14619B5)Tigm>/Y PMID:28948974; Upf3b<Gt(IST14619B5)Tigm>/Upf3b<Gt(IST14619B5)Tigm> PMID:28948974; Upf3b<Gt(IST14619B5)Tigm>/Upf3b<+> PMID:28948974
- Bbs4 (Bardet-Biedl syndrome 4): Bbs4<Gt1Nk>/Bbs4<Gt1Nk> PMID:31479441
- Zfyve27 (zinc finger, FYVE domain containing 27): Zfyve27<tm1Kei>/Zfyve27<tm1Kei> PMID:33172474

Phenotype: impaired cued conditioning behavior
decrease in the ability of an animal to learn and remember an association between an aversive experience (the unconditioned stimulus (US), usually a shock) and a neutral stimulus (the conditioned stimulus (CS), usually an auditory cue or light flash)
Identifier: MP:0009456
Synonyms: decreased cued conditioning behavior; impaired cued conditioning behaviour; impaired cued fear conditioning
Parent terms: is a abnormal cued conditioning behavior; is a impaired conditioning behavior
